Disease: Morphological abnormality of the middle ear
Species: Homo sapiens
Database: DisGeNET, all sources
UMLS: C1857456
Class: Anatomical Abnormality

Score 0.1 to 0.3 (5):
EYA1, SIX1, EFTUD2, RAI1, FRAS1

Score below 0.1, mostly text-mined (1):
- FGFR2 (fibroblast growth factor receptor 2)
